Organism: Homo sapiens
Source: DSigDB
Evidence: ChEMBL activity

Targets (4):
- EHMT2 (euchromatic histone lysine methyltransferase 2): Potency 7079.5 nM; Potency 25118.9 nM
- ALDH1A1 (aldehyde dehydrogenase 1 family member A1): Potency 22387.2 nM
- MAPT (microtubule associated protein tau): Potency 15848.9 nM
- RXRA (retinoid X receptor alpha)

Compound: Docosahexaenoic acid
